Organism: Homo sapiens
Source: GeneSigDB
Tissue: Leukemia
Study organism: Human
Platform: affy_U133Plus2
Source paper: PMID 19549311, SuppTable51

Genes (14):
- ADRB1 (adrenoceptor beta 1)
- SELENOP (selenoprotein P)
- TM4SF1 (transmembrane 4 L six family member 1)
- HGF (hepatocyte growth factor)
- VOPP1 (VOPP1 WW domain binding protein)
- HOXA5 (homeobox A5)
- MEIS1 (Meis homeobox 1)
- SCHIP1 (schwannomin interacting protein 1)
- AC112641.1
- PALM2AKAP2 (PALM2 and AKAP2 fusion)
- HOPX (HOP homeobox)
- RP1-170O19.21
- TNS3 (tensin 3)
- FAM30A (family with sequence similarity 30 member A)

Signature: Leukemia_Zangrando09_17genes
SAM results from the analysis of 26 AML patients without MLL translocation. Class comparison analysis was performed between AML/MLL- patients with MEIS1-upregulated and MEIS1-downregulated (see hierarchical clustering results for PAM analyses  Figure 3)
